Organism: Homo sapiens
Source: Enrichr library Rummagene signatures
Set type: gene sets mined from supplementary tables of open-access papers
Resource: https://rummagene.com/

Labelled up (18):
- PLCD4 (phospholipase C delta 4)
- AXIN2 (axin 2)
- MMP7 (matrix metallopeptidase 7)
- ANXA1 (annexin A1)
- CD24 (CD24 molecule)
- STK17B (serine/threonine kinase 17b)
- CAMK2N1 (calcium/calmodulin dependent protein kinase II inhibitor 1)
- CCN5 (cellular communication network factor 5)
- FZD9 (frizzled class receptor 9)
- IRS1 (insulin receptor substrate 1)
- ADGRG1 (adhesion G protein-coupled receptor G1)
- CD81 (CD81 molecule)
- CLDN2 (claudin 2)
- ASPH (aspartate beta-hydroxylase)
- JAG1 (jagged canonical Notch ligand 1)
- CADM1 (cell adhesion molecule 1)
- SPP1 (secreted phosphoprotein 1)
- GPR12 (G protein-coupled receptor 12)

Gene set: PMC4388387-pone.0122333.s005.xlsx-270 WTG up-Tomimaru Et Al 2013
Study: PMC4388387
